Factor: XBP1 (X-box binding protein 1)
Organism: Homo sapiens
Source: ChIP-Atlas target genes
Method: ChIP-seq peaks within 1 kb of the transcription start site, averaged over public experiments; at most 1,000 genes are listed

Genes ranked by mean peak score (1000):
SND1, TMED9, HSPA5, SEC24C, MYDGF, COG3, TVP23B, ARF1, SERP1, EIF2A, HSP90B1, PDIA6, SSR3, MANF, XRRA1, SPCS2, GMPPA, TMED7-TICAM2, TMED7, PPIB, DNAJB9, THAP5, XBP1, SURF4, STT3A,
PAN2, RPN2, MROH8, LOC114841035, FKBP2, TMED2, SCFD1, TM9SF1, LRRC59, COPG1, PDIA5, SLC33A1, CANX, GMPPB, SEC61G, MMACHC, CCDC163, SEC61B, ALG2, OSBP, DDX49, COPE, PDIA3, SIL1, SRP19,
SRPRB, TMEM258, FEN1, TXNDC11, UGDH, SRPRA, SPCS3, SEC61A1, HNRNPA3, SSR2, P4HB, BRD2, SLC30A5, EDEM1, TMEM214, TMED10, HERPUD1, CDK12, USO1, UGGT1, WDR25, WARS1, ERAP1, SLC35B1, HYOU1,
SSR4, IDH3G, PDIA4, ARF4, C8orf76, SEC31A, PLPP5, NUCB2, CREB3L2, TVP23C, DNAJC25-GNG10, DNAJC25, HEMK2, SDF2L1, UFM1, DNAJC10, DNAJC3, MESD, GORASP2, EDEM2, TRAM1, TM9SF3, MIA3, BET1, PTPN23,
CALR, SEC63, MSTO1, COPB2, GOLGA1, SYVN1, OSTC, SPRYD3, DENR, TMEM125, HSPA13, LMAN2, TRABD, PEMT, RPL10, FAM3C, MTRNR2L2, GANAB, NOP14, GRK4, RPN1, NANS, TIMM17A, GOLGA5, HM13,
SEC13, SELENOS, SEC24A, FICD, AKR1A1, SEC24D, UFL1, DPAGT1, CLTC, EIF2AK3, ZNF3, ZSCAN5A, EIF4G1, SEC22B, PBRM1, GNL3, MLEC, NUS1, ALG5, ITFG2, GFPT1, TBCCD1, DNAJB11, TXNDC5, LYSMD3,
RUSF1, ERGIC2, MTRNR2L8, VMP1, PTRH2, GALK2, SEC23B, RPS11, UBXN4, KDELR2, SF3B2, ERLEC1, ASB3, ZFPL1, CDCA5, POP7, DERL3, ERCC6L2, HNRNPDL, RNF113A, NDUFA1, NFXL1, GOLPH3L, PREB, MED1,
FNDC3B, HARBI1, EHD1, ATG13, CDC6, TPT1, SLC25A11, RNF167, SF3B5, RPL36AL, MGAT2, ARFGAP3, GOLGB1, ARCN1, RAB5A, EFHB, ZNF143, TUBGCP5, TRIM5, MAN1A2, STT3B, ARL1, WDR81, NCSTN, COPA,
CYCS, TRIP11, OXSM, NGLY1, DSN1, EMC9, BAIAP2, UBE2D3, ENOPH1, HDLBP, TTC7A, MCFD2, PDE4DIP, TXNDC15, TSLIG1, RBBP4, MIS12, DERL2, STX5, ATP2A2, TFG, RAB1A, PRRC1, SEL1L, COPB1,
DDOST, AP3D1, CISD2, MRPS18B, STYXL1, MAGOHB, MON2, DAD1, TRIM27, FNDC3A, ASPH, GOLGA4, TMEM198, CHPF, GOLGA3, SLC39A13, DYM, HOOK2, ST6GALNAC4, SEC11C, TLN1, CREB3, HBP1, CHEK1, EIF3A,
GBF1, CYB561, SMIM14, NUP214, SLC39A14, UAP1, CHD9, CRELD2, ALG12, B9D1, IREB2, SRP54, COPZ1, ZFAND2A, ESRP1, VCP, QRICH1, NSUN6, ARL5B, CALU, SUPT5H, STARD5, LIMCH1, ZZZ3, RAD9A,
BTBD10, EOLA2, ARF3, LMAN1, EMC2, PDXK, OS9, SLC10A7, YTHDF2, GOSR2, ANKFY1, ZC3H7A, NAA38, CYB5D1, SLC39A1, CREB3L4, WDR77, ATP5PB, TMEM18, METTL1, EEF1AKMT3, ITGB1, MORF4L2, MIS18BP1, IBTK,
ATF4, VPS37C, CLCC1, RWDD2A, PGM3, TMEM186, PMM2, RPL27, TUBA1B, ATL3, YIPF6, SEPTIN2, SHMT2, YIF1B, ZRANB2, TIMM10B, ARFIP2, XIAP, FUBP3, EPRS1, SDF4, B3GALT6, LARP1B, ANKHD1-EIF4EBP3, ANKHD1,
SLC25A51, DTWD2, SLC38A10, SMG5, ESCO1, UBE2J1, TMED5, CCDC18, YIPF5, KCTD16, ANAPC5, SRP68, CCDC167, UBE2O, AANAT, XRCC4, TMEM167A, SMN2, SMN1, SELENOK, SUCO, SETX, PUF60, CBX8, TRUB2,
COQ4, AKAP11, ERO1B, TDG, CDK5RAP3, ZNF614, PTOV1, STXBP4, COX11, MRPS26, HSD17B7, TSPAN13, MDC1, ANKRD36B, DDIT3, RECQL, GOLT1B, SGK3, NSUN3, DHFR2, WDR45, MAGT1, TGDS, THAP7, ZCCHC7,
ZNF841, EBAG9, ACBD3, CCDC149, CAPN7, MRPL3, SYNGR4, SRP72, LUC7L2, PJA2, LARP1, SNRPA, ACTMAP, ARFGEF3, RPL3, DAP, TBL2, SLC52A2, FBXL6, NDUFV3, HSPA9, CFAP410, CAAP1, ORAI2, DIAPH3,
PCYT1A, SKA3, MRPL57, YRDC, C1orf122, ANXA6, ALDH16A1, NFX1, AP1G1, CCNYL1, SCYL1, SLC39A11, TRMO, LNPEP, SARAF, UBC, SENP2, FOCAD, FBXO16, B4GALT4, SETD5, XPC, LSM3, NAA35, TKFC,
DDB1, NCOA4, DNAJC27, CELSR3, PPP2R5B, MRPS14, WIPI1, RHEB, SLC39A7, RXRB, SLC39A9, ERH, MCTS1, INVS, ERP44, CLPTM1L, YIPF2, TIMM29, FAM174B, OTUD6B, ARMCX3, UCHL5, RO60, HSD17B4, PNPLA8,
MTDH, ALG14, STAT1, IER3IP1, RAPGEF2, MAGIX, RC3H2, INTS3, YOD1, FBXW8, C6orf89, SELENOF, HS2ST1, MAP2K2, NPAS4, DYRK4, METTL16, ZBED11, FMC1-LUC7L2, FMC1, ST7, TES, CLINT1, CIRBP, TIMMDC1,
RAB30, USP54, TBC1D30, GNS, SEC62, ANKRD36, PSMD3, MORF4L1, SNX5, MGME1, SF3B6, FAM228B, PSMC4, KCTD11, NOL7, GNPDA1, FKBP11, LAMP1, SCAND1, XDH, PPP2R3B, GOLPH3, USE1, AACS, SWI5,
GOLGA2, TTC3, PIGP, KBTBD6, RHOQ, ATP6V1E2, CCNI, ZNHIT1, PLOD3, HID1, UFC1, KIF16B, PHPT1, SSNA1, ANAPC2, RAB2A, EIF2B3, ISY1-RAB43, ISY1, BANP, DORIP1, MAP2K3, RPS8, RBM25, ANKRD36C,
UBN2, MTFR1, EDF1, OXA1L, STRIP1, GART, DCAF12, PLEC, NCAPG, XKR7, SIAH2, UBQLN1, DPH7, UBA5, ACAD11, MTMR4, LRP2BP, ANKRD37, ILF2, PRDX1, DHDDS, PPP2R2C, DERL1, HMGB1, ZW10,
EIF4H, NANP, VPS28, CKAP4, CCDC7, TBC1D15, POLR3D, RPL12, LRSAM1, ZNF460, ZNF219, USP48, BTN3A3, SEC16A, NUF2, MYC, RIC8A, BET1L, LARS1, DNAJB4, ISOC2, PRKAG1, MFAP3, FAM114A2, RPS19,
C5orf24, AP5Z1, SNU13, TAOK1, YKT6, TMCO1, FTSJ1, PTBP1, GPHRA, CCDC174, SLC35D4, RBM42, TMF1, POLE3, C9orf43, MAF1, SLC7A11, PYCR1, DSTN, BFSP1, MPHOSPH10, MCEE, COX7B, GNPNAT1, SRM,
CWC25, USP36, RABAC1, GUK1, VCPKMT, USPL1, SGTA, GPHRB, UBA6, MAPK14, SLC35E1, DYRK3, DCAKD, SOX6, C11orf58, IARS1, HAX1, UBFD1, EARS2, ATAD3A, RAB5IF, FBXO4, PES1, GTPBP1, BIRC2,
B3GALNT2, UGGT2, LAPTM4A, EEF1A1, CAND1, ANKRD13C, ATG5, EXD2, SART1, TPD52L2, MAD1L1, FASTK, ZZEF1, CYB5D2, HILPDA, TRIM26, IDE, BHLHA15, NMT1, GMDS, SETD7, TSPYL2, CHMP7, FUBP1, RBM3,
ICA1, ZNF652, ADRM1, HOOK1, IQSEC3, CITED2, PPP5D1P, CALM3, VAMP7, PAGR1, CHAMP1, EEF2, KAT6B, KMT5C, KRT18, DDX42, CCDC47, SPHK2, RPL18, ENTPD7, HEATR5A, DCTN2, MGAT1, YME1L1, PURB,
NUCB1, GDI2, MON1B, AP3B1, SACM1L, DDX19B, AARS1, ZBTB8A, RAD50, TMEM183A, SCFD2, ZNF232, ZNF70, TCERG1, TCAIM, RPL17-C18orf32, RPL17, NME2, TRIM11, ECHS1, CYP51A1, TBC1D23, ZNF184, RTCA, NAGLU,
RIOK2, RTRAF, ATP5MC1, SRSF10, MED18, SEC22C, NKTR, TPD52, FNTB, SMAP1, AK2, NME1-NME2, NME1, CHCHD2, SHCBP1, VARS2, FADS2, SMDT1, MAGEF1, STARD4, MMS19, PHB2, ATN1, NUFIP2, ETF1,
FAU, ELP5, CTDNEP1, HSPA4, PHF5A, ACO2, SEPTIN7, PYCR2, SLC50A1, CTBP1, B4GALT2, ZNF622, TNRC6B, CBLB, WWOX, KLHL35, TPP2, ZBED8, MAPRE1, ARFGEF2, SCAMP5, CCDC107, KLHDC2, RAB3GAP2, BCLAF1,
TMEM184A, ZNF165, UTP11, FANCF, HSPE1-MOB4, HSPE1, HSPD1, PPP3R1, MKRN2, EIF2B5, DEDD2, TXLNA, CRELD1, ZNF286A, ILF3, TOMM70, LNP1, LOC102724594, U2AF1, PSMD8, GOLIM4, DNAAF8, ANKS3, MCOLN1, GLYCTK,
RANBP2, MCUR1, COPS4, H4C15, H4C14, DHRS13, GET4, FDPS, LSM5, SPTY2D1, CCT8, DNAJC12, EXT1, FBXO5, MAX, UBTD1, SPCS1, GLT8D1, CDV3, MRPL1, AHI1, SPDL1, DDX50, GBA1, SLBP,
COX14, NOMO2, ZNF791, ZNF490, ARFGAP1, CARS2, ZNF346, ISG20, SZT2, MED8, SRRM2, GID4, ATPAF2, SHC1, CKS1B, WASHC2C, TM9SF4, CZIB, PGP, GTF2A1, SRBD1, UBR1, TRIQK, PARP2, SAFB2,
SAFB, PAPOLA, HPS5, GTF2H1, ZNF830, CCT6B, ARRDC3, RPS28, NDUFA7, GARS1, EFHC1, KEAP1, CNPY3, ABHD4, THADA, ZBTB5, ELP3, PLA2G6, TTC14, ZNF565, ZNF146, WHR1, DXO, PPIH, BCAS2,
UFSP1, CHAF1A, UPF3A, HTR5A, SAR1B, RHBDD3, EWSR1, CREBZF, CLK1, RSBN1L, SLC25A44, CTR9, CDC25A, SRCAP, LOC730183, ZNF510, YTHDF3, DHX40, RPL27A, RPS26, INTS13, FGFR1OP2, POLI, TULP3, PRPF3,
TMED1, TMEM208, FBXL9P, NRAS, ZC3H11A, DNAJB2, CCDC59, B3GAT3, ATF2, DNAJC2, ABT1, TRMT2A, RANBP1, TBC1D22A, STAG1, SAR1A, FN3K, RPS29, AKAP8, ATP8B2, TMEM248, GRPEL1, ZG16B, MATR3, EIF3M,
FNIP1, CCNB1, WFS1, USP16, RAB6A, SMC4, IFT80, MAP2K7, PPP1R12B, THAP1, PYCR3, TOR1AIP1, UQCC4, PRPF4, CDC26, ATP10A, TMEM50B, SLC11A2, HSP90AB1, HDAC6, FBXO25, CTBP2, XPO7, STX18, CCNL1,
BOLA1, AKAP9, PPA1, TRAPPC4, RPS25, PPIP5K2, GIN1, SRSF1, RASSF1, CSTF3, N4BP1, ZNG1E, CCNC, RAB5B, NCK1, BLOC1S6, IFT27, CCNT1, HNRNPA1, CBX5, CACYBP, LCORL, ANAPC11, ALYREF, NRDC,
UHRF2, KCTD20, ERO1A, SLC35A4, APBB3, FAM174C, BAG6, AGR2, TNFAIP1, IFT20, GTF2H3, EIF2B1, PFKFB2, C19orf48P, WDR5B, ST7L, CAPZA1, ZFC3H1, THAP2, CYP20A1, TOGARAM1, SOCS7, KLHL28, ASXL1, NPTN,
SCML1, JOSD2, DNM2, MYADM, CLDN3, NME6, CCDC97, IFT74, SUGP1, MAU2, RPL8, IPO4, NUP54, ZNG1C, MAP4, ZNF580, TADA1, SLC1A4, RFFL, TRAPPC2, RPLP0, OFD1, ANGEL1, SCAP, RFC1
